Organism: Drosophila melanogaster
Source: FlyBase phenotype annotations (phenotypic class, or the anatomical structure affected)

Genes whose perturbation gives this phenotype (45):
- Arpc1 (Actin-related protein 2/3 complex, subunit 1): Arpc1<R337st> (germline clone) PMID:12007413
- Cdk4 (Cyclin-dependent kinase 4): Cdk4<3> PMID:11967154
- CycA (Cyclin A): CycA<S.hs> PMID:11369230
- CycB (Cyclin B): CycB<S.hs> PMID:11369230
- CycB3 (Cyclin B3): CycB3<Δ> PMID:11369230
- did (diminished discs): did<1> PMID:2498166
- Dna2 (DNA replication helicase/nuclease 2): Dna2<lS> PMID:2498166
- dsl (diskless): dsl<1> PMID:2498166; dsl<3> PMID:2498166
- E(z) (Enhancer of zeste): E(z)<5> PMID:2498166
- Egfr (Epidermal growth factor receptor): Egfr<f24> PMID:11861476
- ff3 (ff3): ff3<ff3> PMID:11785288
- fs(1)Ya (female sterile (1) Young arrest): fs(1)Ya<14-77> PMID:11944949
- gig (gigas): gig<192> PMID:10052455
- Grip91 (Gamma-tubulin ring protein 91): Grip91<1> PMID:2498166
- Invadolysin (invadolysin): Invadolysin<1> PMID:2498166
- l(1)dd10 (lethal (1) discs degenerate 10): l(1)dd10<1> PMID:2498166
- l(1)dd11 (lethal (1) discs degenerate 11): l(1)dd11<1> PMID:2498166
- l(1)dd3 (lethal (1) discs degenerate 3): l(1)dd3<1> PMID:2498166
- l(1)dd9 (lethal (1) discs degenerate 9): l(1)dd9<1> PMID:2498166
- l(1)dh2 (lethal (1) discs heterogeneous 2): l(1)dh2<1> PMID:2498166
- l(3)13m-320 (lethal (3) 13m-320): l(3)13m-320<1> PMID:2498166
- l(3)SG28 (lethal (3) SG28): l(3)SG28<1> PMID:2498166
- l(3)SG31 (lethal (3) SG31): l(3)SG31<1> PMID:2498166
- l(3)SG38 (lethal (3) SG38): l(3)SG38<1> PMID:2498166
- l(3)SG45 (lethal (3) SG45): l(3)SG45<1> PMID:2498166
- l(3)SG50 (lethal (3) SG50): l(3)SG50<1> PMID:2498166
- l(3)SG52 (lethal (3) SG52): l(3)SG52<1> PMID:2498166
- l(3)SG58 (lethal (3) SG58): l(3)SG58<1> PMID:2498166
- l(3)SG66 (lethal (3) SG66): l(3)SG66<1> PMID:2498166
- lqfR (liquid facets-Related): lqfR<SG62> PMID:2498166
- Med (Medea): Med<1> PMID:2498166; Med<5> PMID:2498166
- mei-218 (meiotic 218): mei-218<6-7> PMID:12062057
- mTor (mechanistic Target of rapamycin): mTor<ΔP> PMID:11069888
- mus105 (mutagen-sensitive 105): mus105<la> PMID:2498166
- Myb (Myb oncogene-like): Myb<2> PMID:11807028
- Nos (Nitric oxide synthase): Nos<4.GMR.Tag:FLAG> PMID:15256486
- npr3 (non-pupariating 3): npr3<1> PMID:2498166
- Orc2 (Origin recognition complex subunit 2): Orc2<1> PMID:2498166
- rdx (roadkill): rdx<88Aa-1> PMID:2498166
- RfC4 (Replication factor C subunit 4): RfC4<e20> PMID:2498166
- sav (salvador): sav<3> (somatic clone) PMID:12202036
- sim (single-minded): sim<2> PMID:11071757
- Sse (Separase): Sse<13m> PMID:2498166
- swa (swallow): swa<unspecified> PMID:12070614
- wts (warts): wts<x1> (somatic clone) PMID:12202036

Phenotype: cell cycle
